cell body (GO:0044297)
Mus musculus, miEAA, GO Annotations indirect mature

microRNAs (219):
mmu-miR-367-3p, mmu-miR-466k, mmu-miR-672-5p, mmu-miR-3473c, mmu-miR-214-3p, mmu-miR-466m-3p, mmu-miR-202-3p, mmu-miR-92b-3p, mmu-miR-1971, mmu-miR-674-5p, mmu-miR-135a-5p, mmu-miR-664-3p, mmu-miR-3110-5p, mmu-miR-20a-5p, mmu-miR-743b-3p, mmu-miR-3087-3p, mmu-miR-706, mmu-miR-3095-5p, mmu-miR-466d-5p, mmu-miR-881-3p, mmu-miR-377-3p, mmu-miR-362-3p, mmu-miR-758-3p, mmu-miR-743b-5p, mmu-miR-1a-3p,
mmu-miR-200c-3p, mmu-miR-3097-3p, mmu-miR-466l-3p, mmu-miR-703, mmu-miR-1958, mmu-miR-450b-3p, mmu-miR-448-3p, mmu-miR-466i-3p, mmu-miR-466e-3p, mmu-miR-297a-5p, mmu-miR-3100-3p, mmu-miR-679-3p, mmu-miR-412-3p, mmu-let-7g-5p, mmu-miR-3062-5p, mmu-miR-511-3p, mmu-miR-106a-5p, mmu-miR-19b-3p, mmu-miR-466h-5p, mmu-miR-27b-3p, mmu-miR-124-3p, mmu-miR-3092-3p, mmu-miR-149-5p, mmu-miR-345-3p, mmu-miR-3473d,
mmu-miR-2183, mmu-miR-425-5p, mmu-miR-136-5p, mmu-miR-129-2-3p, mmu-miR-17-5p, mmu-miR-421-5p, mmu-miR-320-3p, mmu-miR-1894-5p, mmu-let-7c-5p, mmu-miR-3473a, mmu-miR-5116, mmu-miR-804, mmu-miR-96-3p, mmu-miR-466j, mmu-miR-1955-3p, mmu-miR-30e-5p, mmu-miR-27a-3p, mmu-miR-495-3p, mmu-miR-872-5p, mmu-miR-673-5p, mmu-miR-669m-5p, mmu-miR-1195, mmu-miR-3471, mmu-miR-3075-5p, mmu-miR-669h-3p,
mmu-miR-343, mmu-miR-882, mmu-miR-297b-3p, mmu-miR-335-3p, mmu-miR-466p-5p, mmu-miR-3572-3p, mmu-miR-98-5p, mmu-miR-211-5p, mmu-miR-539-3p, mmu-miR-709, mmu-miR-410-3p, mmu-miR-15a-5p, mmu-miR-434-3p, mmu-miR-694, mmu-miR-134-5p, mmu-miR-3064-5p, mmu-miR-29a-3p, mmu-miR-3079-5p, mmu-miR-155-5p, mmu-miR-344d-3p, mmu-miR-466p-3p, mmu-miR-224-5p, mmu-miR-1892, mmu-miR-466h-3p, mmu-miR-742-3p,
mmu-miR-138-5p, mmu-miR-93-5p, mmu-miR-669c-5p, mmu-miR-1961, mmu-miR-24-3p, mmu-miR-466m-5p, mmu-miR-129-1-3p, mmu-miR-369-3p, mmu-miR-544-5p, mmu-miR-325-3p, mmu-miR-669j, mmu-miR-665-3p, mmu-miR-3085-3p, mmu-miR-25-3p, mmu-miR-667-3p, mmu-miR-297b-5p, mmu-miR-298-5p, mmu-miR-682, mmu-miR-542-3p, mmu-miR-142a-3p, mmu-miR-16-5p, mmu-miR-467g, mmu-miR-9-5p, mmu-miR-1934-5p, mmu-miR-26a-5p,
mmu-miR-5101, mmu-miR-3071-5p, mmu-let-7i-5p, mmu-miR-7b-5p, mmu-miR-1896, mmu-miR-696, mmu-miR-429-3p, mmu-miR-340-5p, mmu-miR-1981-5p, mmu-miR-3072-3p, mmu-miR-199b-3p, mmu-miR-204-5p, mmu-miR-1264-3p, mmu-miR-374b-5p, mmu-miR-1199-5p, mmu-miR-362-5p, mmu-miR-5125, mmu-miR-1b-5p, mmu-miR-363-3p, mmu-miR-1905, mmu-miR-568, mmu-miR-339-5p, mmu-miR-5119, mmu-miR-539-5p, mmu-miR-363-5p,
mmu-miR-669k-3p, mmu-miR-376c-3p, mmu-miR-466a-3p, mmu-miR-876-5p, mmu-miR-181a-5p, mmu-miR-467f, mmu-miR-466l-5p, mmu-miR-324-3p, mmu-miR-130a-3p, mmu-miR-329-3p, mmu-miR-466o-3p, mmu-miR-3089-5p, mmu-miR-92a-3p, mmu-miR-338-5p, mmu-miR-301b-3p, mmu-miR-466a-5p, mmu-miR-466d-3p, mmu-miR-761, mmu-miR-1306-5p, mmu-miR-1912-3p, mmu-miR-466f-3p, mmu-miR-741-3p, mmu-miR-3082-5p, mmu-miR-466b-3p, mmu-miR-185-5p,
mmu-let-7a-5p, mmu-miR-10a-5p, mmu-miR-1187, mmu-miR-1983, mmu-miR-148a-3p, mmu-let-7e-5p, mmu-let-7d-5p, mmu-miR-297c-5p, mmu-miR-32-5p, mmu-miR-216a-5p, mmu-miR-370-3p, mmu-miR-466e-5p, mmu-miR-10b-5p, mmu-let-7f-5p, mmu-miR-1931, mmu-miR-466c-3p, mmu-miR-669f-3p, mmu-miR-5135, mmu-miR-466i-5p, mmu-miR-669i, mmu-miR-296-3p, mmu-miR-3100-5p, mmu-miR-132-3p, mmu-miR-743a-3p, mmu-let-7b-5p,
mmu-miR-541-5p, mmu-miR-34b-5p, mmu-miR-466n-5p, mmu-miR-488-3p, mmu-miR-463-3p, mmu-miR-471-3p, mmu-miR-1192, mmu-miR-200b-3p, mmu-miR-3097-5p, mmu-miR-669n, mmu-miR-1943-5p, mmu-miR-1198-5p, mmu-miR-199a-3p, mmu-miR-344e-3p, mmu-miR-223-3p, mmu-miR-381-3p, mmu-miR-3093-5p, mmu-miR-129-5p, mmu-miR-717
